Relations of Homo sapiens DYRK1B in curated interaction databases, through Pathway Commons

DYRK1B interacts with ABCD3 (IntAct/BioGRID) [PMID 23602568]; AKAP11 (IntAct/BioGRID) [PMID 23602568, 32707033]; ARHGEF40 (IntAct/BioGRID) [PMID 32203420]; ATAD3B (IntAct/BioGRID) [PMID 23602568, 32707033]; BMAL1 (IntAct/BioGRID) [PMID 23602568, 32707033]; C10orf71 (IntAct/BioGRID) [PMID 28514442, 33961781]; CCNA2 (IntAct/BioGRID) [PMID 23602568, 32707033]; CDK2 (IntAct/BioGRID) [PMID 32707033]; CDKN2A (IntAct/BioGRID) [PMID 23602568]; CIC (BioGRID) [PMID 29844126]; CLEC16A (BioGRID) [PMID 36538041]; CREBBP (IntAct/BioGRID) [PMID 23602568, 32707033]; CTBP1 (IntAct/BioGRID) [PMID 32707033]; CTBP2 (IntAct/BioGRID) [PMID 23602568, 32707033]; DCAF4 (BioGRID) [PMID 30945288]; DCAF7 (IntAct/BioGRID/HPRD) [PMID 14593110, 20940704, 21777625, 23602568, 27307198, 27705803 and 4 more]; DDB1 (IntAct/BioGRID) [PMID 23602568]; DYNLL1 (IntAct/BioGRID) [PMID 23602568, 32707033]; EGLN2 (BioGRID) [PMID 26735018]; ENAH (IntAct/BioGRID) [PMID 23602568]; EP300 (IntAct/BioGRID) [PMID 23602568, 32707033]; EP400 (IntAct/BioGRID) [PMID 23602568, 32707033]; FAM117A (IntAct/BioGRID) [PMID 23602568, 32707033]; FAM117B (IntAct/BioGRID) [PMID 23602568, 28514442, 32707033, 33961781]; FAM53C (IntAct/BioGRID) [PMID 23602568, 26186194, 28514442, 32707033, 33961781].
DYRK1B interacts with FANCD2OS (BioGRID) [PMID 33961781]; FKBP5 (IntAct/BioGRID) [PMID 32707033]; FOXK1 (IntAct/BioGRID) [PMID 23602568, 32707033]; GLCCI1 (IntAct/BioGRID) [PMID 23602568, 32707033]; GSC2 (IntAct/BioGRID) [PMID 32296183]; HDAC5 (BioGRID) [PMID 15546868]; HIPK2 (IntAct/BioGRID) [PMID 20940704]; HNF1A (IntAct) [PMID 11980910, 14500717]; HNF4A (BIND) [PMID 14988562]; HSP90AA1 (IntAct/BioGRID) [PMID 22939624, 32707033]; HSP90AB1 (IntAct/BioGRID) [PMID 22939624, 32707033]; ICE1 (IntAct/BioGRID) [PMID 23602568]; ICE2 (IntAct/BioGRID) [PMID 23602568]; ID2 (BioGRID) [PMID 26735018]; KAT8 (IntAct/BioGRID) [PMID 23602568]; KIAA0232 (IntAct/BioGRID) [PMID 23602568, 32707033]; KIF24 (BioGRID) [PMID 33961781]; KNDC1 (BioGRID) [PMID 33961781]; KPNB1 (BioGRID) [PMID 23602568]; LPIN2 (IntAct/BioGRID) [PMID 32707033, 33961781]; LZTS2 (IntAct/BioGRID) [PMID 23602568, 28514442, 29395067, 32707033, 33961781]; LZTS3 (IntAct/BioGRID) [PMID 23602568, 33961781]; MAP2K3 (IntAct/HPRD) [PMID 11980910]; MAP3K1 (IntAct/BioGRID) [PMID 20940704]; MAPK1 (BioGRID/HPRD) [PMID 10910078].
DYRK1B interacts with MAPK14 (BioGRID/HPRD) [PMID 10910078]; MBP (HPRD) [PMID 10910078]; MCM7 (IntAct) [PMID 23764002]; MED23 (IntAct/BioGRID) [PMID 25281560]; MISP (IntAct/BioGRID) [PMID 28514442, 33961781]; MSL3 (IntAct/BioGRID) [PMID 23602568]; PAK1 (IntAct/BioGRID) [PMID 20936779]; PCBD1 (BioGRID/HPRD) [PMID 11980910]; PCBD2 (IntAct) [PMID 11980910]; PEX14 (IntAct/BioGRID) [PMID 32707033]; PKM (IntAct) [PMID 24606918]; PLEKHG4B (BioGRID) [PMID 32203420]; PLEKHG7 (BioGRID) [PMID 32203420]; PLK1 (IntAct/BioGRID) [PMID 32707033]; POM121C (IntAct/BioGRID) [PMID 32707033]; PPP1R3F (IntAct/BioGRID) [PMID 23602568, 32707033]; PRKACA (IntAct/BioGRID) [PMID 23602568, 32707033]; PRKAR1A (IntAct/BioGRID) [PMID 23602568, 32707033]; PRKN (BioGRID) [PMID 35509820]; PTGES3 (IntAct/BioGRID) [PMID 23602568, 32707033, 33961781]; RAD54L2 (IntAct/BioGRID) [PMID 32707033, 33961781]; RANBP9 (IntAct/BioGRID/HPRD) [PMID 14500717]; RB1 (IntAct/BioGRID) [PMID 23602568, 32707033]; RBL1 (IntAct/BioGRID) [PMID 23602568, 32707033]; RBL2 (IntAct/BioGRID) [PMID 23602568, 32707033].
DYRK1B interacts with RFX7 (IntAct/BioGRID) [PMID 32707033]; RNF169 (IntAct/BioGRID) [PMID 23602568, 28325877, 32707033]; SCO2 (IntAct/BioGRID) [PMID 32707033]; SFN (IntAct) [PMID 36931259]; SIPA1L1 (IntAct/BioGRID) [PMID 23602568]; SIPA1L2 (IntAct/BioGRID) [PMID 23602568, 32707033]; SIPA1L3 (IntAct/BioGRID) [PMID 23602568]; SKI (IntAct/BioGRID) [PMID 23602568]; SKOR1 (BioGRID) [PMID 33961781]; STUB1 (BioGRID) [PMID 23602568]; TCEAL1 (BioGRID) [PMID 23602568]; TECR (IntAct/BioGRID) [PMID 23602568]; TROAP (IntAct/BioGRID) [PMID 23602568, 32296183, 32707033]; TRRAP (IntAct/BioGRID) [PMID 32707033]; USP11 (IntAct/BioGRID) [PMID 23602568]; WDR6 (IntAct/BioGRID) [PMID 23602568]; YWHAE (IntAct) [PMID 36931259]; ZNF217 (IntAct/BioGRID) [PMID 32707033]; ZNF516 (IntAct/BioGRID) [PMID 23602568, 32707033].